Organism: Mus musculus
Source: miEAA, miRTarBase mature

microRNAs (1):
mmu-miR-124-3p

microRNA set: Stbd1
